# RRP8

Organism: Homo sapiens
Source: miEAA, miRTarBase mature

microRNAs (25):
hsa-miR-6849-3p, hsa-miR-3928-3p, hsa-let-7b-5p, hsa-miR-3926, hsa-miR-3978, hsa-miR-520g-3p, hsa-miR-323b-3p, hsa-miR-520h, hsa-miR-5583-3p, hsa-miR-548s, hsa-miR-6858-5p, hsa-miR-1224-5p, hsa-miR-6507-3p, hsa-miR-4689, hsa-miR-3190-5p, hsa-miR-8076, hsa-miR-6771-3p, hsa-miR-4764-5p, hsa-miR-4999-3p, hsa-miR-1246, hsa-miR-100-3p, hsa-miR-3915, hsa-miR-578, hsa-miR-3973, hsa-miR-4786-5p
